Organism: Homo sapiens
Source: Harmonizome
Gene-disease associations curated from genetic association studies

## homocysteine; vitamin b12; holotranscobalamin; methylmalonic acid
disease cluster belonging to disease group metabolic (Genetic Association Database)
Genes: TCN2

## neurodegenerative diseases; supranuclear palsy, progressive
disease cluster belonging to disease group unknown (Genetic Association Database)
Genes: MAPT

## leukemia; neoplasms, second primary
disease cluster belonging to disease group cancer (Genetic Association Database)
Genes: MTHFR

## body weight; diabetes mellitus, type 2
disease cluster belonging to disease group metabolic (Genetic Association Database)
Genes: PPARG

## diabetes mellitus, type 1; diabetes mellitus, type 2; diabetic retinopathy;
disease cluster belonging to disease group unknown (Genetic Association Database)
Genes: SOD2, VEGFA

## triglycerides; blood pressure, arterial; antioxidant activity
disease cluster belonging to disease group metabolic (Genetic Association Database)
Genes: ADH1B, ADH7

## chronic ulcerative colitis; colitis, ulcerative; crohn disease; crohn's disease; rheumatic diseases; rheumatism
disease cluster belonging to disease group immune (Genetic Association Database)
Genes: MBL2, NOD2

## duodenal ulcer; helicobacter infections; stomach neoplasms; stomach ulcer
disease cluster belonging to disease group cancer (Genetic Association Database)
Genes: CXCL8, IL10, IL6, TP53

## calcinosis; pancreatic diseases; pancreatic pseudocyst; pancreatitis
disease cluster belonging to disease group unknown (Genetic Association Database)
Genes: ACE

## coronary restenosis; coronary stenosis; diabetes complications
disease cluster belonging to disease group cardiovascular (Genetic Association Database)
Genes: F2, F5, F7, SERPINE1

## limb deformities, congenital; rothmund-thomson syndrome
disease cluster belonging to disease group unknown (Genetic Association Database)
Genes: RECQL4

## cystic fibrosis; diabetes mellitus, type 1; hyperglycemia
disease cluster belonging to disease group other (Genetic Association Database)
Genes: CFTR

## coronary artery disease; hyperparathyroidism, primary
disease cluster belonging to disease group cardiovascular (Genetic Association Database)
Genes: NOS3

## cardiovascular diseases; chronic renal failure; diabetes complications; diabetes mellitus type ii; diabetes mellitus, type 2; kidney failure, chronic; myocardial infarction
disease cluster belonging to disease group cardiovascular (Genetic Association Database)
Genes: CR1

## sarcoidosis, pulmonary; syndrome
disease cluster belonging to disease group immune (Genetic Association Database)
Genes: CCL2, HLA-DRB1, LTA, TNF

## alveolar bone loss
Genes: IL1A, IL1B, TNF

## embryo loss; genetic diseases, inborn; pregnancy complications, hematologic; thrombophilia
disease cluster belonging to disease group unknown (Genetic Association Database)
Genes: F2, F5

## systemic lupus erythematosus; lupus nephritis
disease cluster belonging to disease group immune (Genetic Association Database)
Genes: FCGR2A

## atherosclerosis, coronary; lipoprotein; lipids
disease cluster belonging to disease group cardiovascular (Genetic Association Database)
Genes: MTTP

## brain neoplasms; meningioma
disease cluster belonging to disease group cancer (Genetic Association Database)
Genes: CBS, MTHFR, MTR, RFC1, TCN2

## asthma; atopic dermatitis
disease cluster belonging to disease group immune (Genetic Association Database)
Genes: IL12RB1, SPINK5

## hypoxia-ischemia, brain; stroke
disease cluster belonging to disease group neurological (Genetic Association Database)
Genes: KLC1, PON1

## carcinoma; carcinoma, papillary; chromosome aberrations; chromosome abnormality; thyroid neoplasm; thyroid neoplasms
disease cluster belonging to disease group cancer (Genetic Association Database)
Genes: BRAF

## arthritis, reactive; salmonella infections
disease cluster belonging to disease group infection (Genetic Association Database)
Genes: TLR2, TLR4

## cirrhosis, alcoholic; liver disease
disease cluster belonging to disease group unknown (Genetic Association Database)
Genes: CTLA4

## nephropathy, congenital obstructive
disease cluster belonging to disease group renal (Genetic Association Database)
Genes: ACE, AGT, AGTR2

## cholesterol, hdl; cholesterol, ldl; cholesterol, vldl
disease cluster belonging to disease group metabolic (Genetic Association Database)
Genes: FABP2

## brain ischemia; intracranial arteriosclerosis; stroke
disease cluster belonging to disease group cardiovascular (Genetic Association Database)
Genes: IGF1R, PON1, PON2

## periapical periodontitis
Genes: FCGR2A, FCGR2B, IL1B

## diabetic foot
Genes: HSPA1B, HSPA1L


Collection: GAD Gene-Disease Associations
